Organism: Homo sapiens
Source: miEAA, miRPathDB GO Biological process mature

microRNAs (20):
hsa-miR-124-3p, hsa-miR-133b, hsa-miR-647, hsa-miR-424-5p, hsa-miR-30a-3p, hsa-miR-214-3p, hsa-miR-550a-3p, hsa-miR-429, hsa-miR-15a-5p, hsa-miR-451a, hsa-miR-30a-5p, hsa-miR-31-3p, hsa-miR-15b-5p, hsa-miR-29c-5p, hsa-miR-200c-3p, hsa-miR-140-5p, hsa-miR-487b-3p, hsa-miR-494-3p, hsa-miR-497-5p, hsa-miR-132-3p

microRNA set: fibroblast growth factor receptor signaling pathway
